# Stem cells, NA

Organism: Mus musculus
Source: singleCellBase
Tissue: NA

Markers, PMID 30026551 (3):
- Bcl6b (B cell CLL/lymphoma 6, member B)
- Id4 (inhibitor of DNA binding 4)
- Pax7 (paired box 7)

Markers, PMID 32641586 (3):
Cd34, Ctla2a, Hlf

Papers: Identification of dynamic undifferentiated cell states within the male germline | Selective LXR agonist DMHCA corrects retinal and bone marrow dysfunction in type 2 diabetes
